microRNA set: Secretory Vesicles
Species: Rattus norvegicus
Database: miEAA, miRWalk Organs mature

microRNAs (1):
rno-miR-9a-5p
